pyrimidine-containing compound transmembrane transport
Mus musculus, Gene Ontology annotations

The process in which a pyrimidine-containing compound is transported across a membrane. A pyrimidine-containing compound is any compound that contains pyrimidine or a formal derivative thereof.

Identifier: GO:0072531
Synonyms: pyrimidine-containing compound membrane transport
Parent terms: is a transmembrane transport; is a nitrogen compound transport
Child terms with annotated genes: uridine transmembrane transport (7); thiamine transmembrane transport (8); pyrimidine nucleobase transmembrane transport (3); pyrimidine nucleotide import into mitochondrion (2)
Aspect: biological process
Evidence codes: IEA electronic annotation; ISO sequence orthology

Genes annotated directly (3):
- Aqp9 (aquaporin 9): involved in, IEA
- Slc28a2 (solute carrier family 28 (sodium-coupled nucleoside transporter), member 2): involved in, ISO
- Slc28a2b (solute carrier family 28 member 2b): involved in, ISO

Genes annotated directly: involved in, IEA; ISO (4):
Slc28a3, Slc29a1, Slc28a1, Slc29a2

Further genes annotated to more specific terms (11):
- Slc19a2 (solute carrier family 19 (thiamine transporter), member 2)
- Slc19a3 (solute carrier family 19, member 3)
- Slc25a33 (solute carrier family 25, member 33)
- Slc47a2 (solute carrier family 47, member 2)
- Slc47a1 (solute carrier family 47, member 1)
- Slc29a3 (solute carrier family 29 (nucleoside transporters), member 3)
- Slc22a2 (solute carrier family 22 (organic cation transporter), member 2)
- Slc25a36 (solute carrier family 25, member 36)
- Slc44a4 (solute carrier family 44, member 4)
- Slc25a19 (solute carrier family 25 (mitochondrial thiamine pyrophosphate carrier), member 19)
- Slc22a1 (solute carrier family 22 (organic cation transporter), member 1)
